microRNA set: estrogen 2-hydroxylase activity (GO:0101021)
Species: Mus musculus
Database: miEAA, GO Annotations indirect mature

microRNAs (2):
- mmu-miR-320-3p
- mmu-miR-122-5p
